Organism: Caenorhabditis elegans
Source: Alliance of Genome Resources disease annotations
Evidence codes: IEA electronic annotation

Associated genes (1):
- clc-5 (Clc-like protein 5): implicated via orthology, IEA based on LIM2 (Hsa), Lim2 (Mmu)

Disease: cataract 19 multiple types
A cataract that has material basis in homozygous mutation in the LIM2 gene on chromosome 19q13.
Identifier: DOID:0110263
Synonyms: CATARACT 19; CTRCT19; LIM2-RELATED CONDITION
Parent terms: is a autosomal recessive disease; is a cataract
